Organism: Rattus norvegicus
Source: miEAA, miRWalk GO mature

microRNAs (2):
rno-miR-327 rno-miR-7a-5p

microRNA set: GO0015293 symporter activity
